LOU-NH91
Homo sapiens, Harmonizome dataset Sanger Dependency Map Cancer Cell Line Proteomics

cell line derived from Squamous Cell Lung Carcinoma Tumour (Cell Model Passports, SIDM00341)

Link: https://cellmodelpassports.sanger.ac.uk/passports/SIDM00341
Set type: cell line
Association: gene-cell line associations by differential expression of genes across cell lines
Measurement: protein expression by mass spectrometry

Higher abundance (100):
ACSS3, ACTA1, ACTBL2, AHRR, ALDH18A1, AMOTL2, ANKLE2, ARF4, ARMC10, BAZ1A, BSG, CALU, CANX, CD81, CGGBP1, CLPTM1L, CLTC, COL1A2, CRYBG3, CYB5R3, DCP1A, DPM1, DPM3, EP400, ERGIC1,
FAF2, FKBP15, GFER, GNAI2, GNAS, GNB2, GNG5, H6PD, HAT1, HEXB, HIBADH, HM13, HSPA9, HTT, HYPK, KDSR, KIF3A, LACTB, LOC105373020, LRRC7, MAP1LC3A, MBLAC2, MDH2, MIR3179-1, MTMR11,
MTR, MYBBP1A, MYO1C, NDUFAF2, NEK5, NSUN5, NUF2, NUSAP1, OFD1, PAPOLG, PDIA4, PIGK, PLOD2, POFUT1, POLA1, PRAF2, PRDX4, PRRC2B, PRSS23, PYCR1, RAB32, RABEP1, RND3, RPN2, RRAS,
SAMD9, SAR1B, SDC4, SEC61B, SEC61G, SERPINE1, SHTN1, SLC16A3, SLC25A6, SLC34A2, SSBP1, TBL2, TECR, TMCO1, TMEM106B, TMEM120A, TMEM43, TMUB1, TMX3, TNFRSF10B, TPM1, TPM2, VKORC1L1, WAPL, YIPF5

Lower abundance (99):
- FNBP1 (formin binding protein 1)
- SCD5 (stearoyl-CoA desaturase 5)
- RAB43 (RAB43, member RAS oncogene family)
- BAG2 (BAG cochaperone 2)
- SMARCC1 (SWI/SNF related BAF chromatin remodeling complex subunit C1)
- TTC5 (tetratricopeptide repeat domain 5)
- ANK2 (ankyrin 2)
- SCP2 (sterol carrier protein 2)
- D2HGDH (D-2-hydroxyglutarate dehydrogenase)
- NDUFB4 (NADH:ubiquinone oxidoreductase subunit B4)
- SNRPB (small nuclear ribonucleoprotein polypeptides B and B1)
- STAT3 (signal transducer and activator of transcription 3)
- RPRD1A (regulation of nuclear pre-mRNA domain containing 1A)
- STARD7 (StAR related lipid transfer domain containing 7)
- NDUFV2 (NADH:ubiquinone oxidoreductase core subunit V2)
- SRSF6 (serine and arginine rich splicing factor 6)
- UCHL5 (ubiquitin C-terminal hydrolase L5)
- LOC100422168
- SUPT6H (SPT6 homolog, histone chaperone and transcription elongation factor)
- PWWP2A (PWWP domain containing 2A)
- POLR2B (RNA polymerase II subunit B)
- AHDC1 (AT-hook DNA binding motif containing 1)
- METTL1 (methyltransferase 1, tRNA methylguanosine)
- IFT20 (intraflagellar transport 20)
- MYCBP (MYC binding protein)
- MCM7 (minichromosome maintenance complex component 7)
- DDX5 (DEAD-box helicase 5)
- WBP11 (WW domain binding protein 11)
- CEBPZOS (CEBPZ opposite strand)
- SVIP (small VCP interacting protein)
- NUDT16L1 (nudix hydrolase 16 like 1)
- CHD3 (chromodomain helicase DNA binding protein 3)
- LUC7L3 (LUC7 like 3 pre-mRNA splicing factor)
- DDX20 (DEAD-box helicase 20)
- PPP5C (protein phosphatase 5 catalytic subunit)
- PDE6D (phosphodiesterase 6D)
- PHAX (phosphorylated adaptor for RNA export)
- DDX49 (DEAD-box helicase 49)
- BSDC1 (BSD domain containing 1)
- RPL38 (ribosomal protein L38)
- PDZD8 (PDZ domain containing 8)
- GPALPP1 (GPALPP motifs containing 1)
- ARGLU1 (arginine and glutamate rich 1)
- NDUFS1 (NADH:ubiquinone oxidoreductase core subunit S1)
- RNF214 (ring finger protein 214)
- POLR2L (RNA polymerase II, I and III subunit L)
- OVCA2 (OVCA2 serine hydrolase domain containing)
- PPP2CA (protein phosphatase 2 catalytic subunit alpha)
- MAD2L2 (mitotic arrest deficient 2 like 2)
- GATAD2A (GATA zinc finger domain containing 2A)
- SMAP1 (small ArfGAP 1)
- PCNA (proliferating cell nuclear antigen)
- POLR2G (RNA polymerase II subunit G)
- AK4 (adenylate kinase 4)
- ASH2L (ASH2 like, histone lysine methyltransferase complex subunit)
- LSM1 (LSM1 homolog, mRNA degradation associated)
- ZC3H11A (zinc finger CCCH-type containing 11A)
- POLR2C (RNA polymerase II subunit C)
- IPO9 (importin 9)
- STX18 (syntaxin 18)
- DDI2 (DDI proteasomal shuttling factor 2)
- COX6C (cytochrome c oxidase subunit 6C)
- TRIP11 (thyroid hormone receptor interactor 11)
- ARL6IP4 (ARF like GTPase 6 interacting protein 4)
- MAP2K1 (mitogen-activated protein kinase kinase 1)
- INPPL1 (inositol polyphosphate phosphatase like 1)
- POLR2A (RNA polymerase II subunit A)
- APIP (APAF1 interacting protein)
- PPP1R10 (protein phosphatase 1 regulatory subunit 10)
- CHRAC1 (chromatin accessibility complex subunit 1)
- COX7A2 (cytochrome c oxidase subunit 7A2)
- NDUFA2 (NADH:ubiquinone oxidoreductase subunit A2)
- RBM4 (RNA binding motif protein 4)
- NDUFV1 (NADH:ubiquinone oxidoreductase core subunit V1)
- TMEM87A (transmembrane protein 87A)
- RBM14 (RNA binding motif protein 14)
- RBM3 (RNA binding motif protein 3)
- NFATC2IP (nuclear factor of activated T cells 2 interacting protein)
- TLK2 (tousled like kinase 2)
- ZC3H14 (zinc finger CCCH-type containing 14)
- MTERF3 (mitochondrial transcription termination factor 3)
- SYF2 (SYF2 pre-mRNA splicing factor)
- SREK1 (splicing regulatory glutamic acid and lysine rich protein 1)
- HNRNPA1 (heterogeneous nuclear ribonucleoprotein A1)
- ANAPC7 (anaphase promoting complex subunit 7)
- PSPH (phosphoserine phosphatase)
- FBXO30 (F-box protein 30)
- IFT27 (intraflagellar transport 27)
- ATG7 (autophagy related 7)
- FZD7 (frizzled class receptor 7)
- AMFR (autocrine motility factor receptor)
- ZC3H4 (zinc finger CCCH-type containing 4)
- HERC2 (HECT and RLD domain containing E3 ubiquitin protein ligase 2)
- RBM15 (RNA binding motif protein 15)
- CHMP7 (charged multivesicular body protein 7)
- YLPM1 (YLP motif containing 1)
- LOC105371242
- HIGD2A (HIG1 hypoxia inducible domain family member 2A)
- CNBP (CCHC-type zinc finger nucleic acid binding protein)
